Organism: Caenorhabditis elegans
Source: TargetScan Worm 6.2
Method: predicted from conserved seed matches in 3' UTRs; 8mer sites are usually the strongest, then 7mer-m8 and 7mer-A1

Predicted targets with a conserved site (180):
abts-1 agef-1 akt-1 apg-1 apl-1 aps-1 arl-8 atf-7 B0024.3 B0041.5 bcl-11 bli-4 bre-3 bro-1 btf-1 C01B10.9 C05E11.3 C06G4.4 C09D4.1 C33A12.3 C34B4.2 C45B2.6 carboxypeptidase cblc-1 cdgs-1
cert-1 cfi-1 cgh-1 cgr-1 cnx-1 ctbp-1 ctn-1 cuc-1 cyp-29A4 daf-37 dhhc-14 dhhc-4 dif-1 doxa-1 edc-4 egl-18 F08F8.7 F09E5.3 F14E5.2 F17H10.1 F27D4.7 F52D10.6 F52G3.1 F53B1.3 F55A11.1
F57A8.1 F57B7.2 famk-1 fkh-7 fkh-9 flp-5 flwr-1 frm-1 frm-3 gfi-2 gld-3 gln-1 gly-3 grl-25 gsp-1 guk-1 H01A20.2 H27A22.1 hecd-1 him-4 hlh-11 hrg-13 htt-1 idpp-14 imb-3
irk-3 K09A9.6 kin-20 kin-29 klc-2 lat-1 let-413 let-92 lis-1 lnp-1 lst-2 mbl-1 mccc-1 mec-1 mgrn-1 mig-13 mnk-1 mob-2 mob-3 mon-2 mrpl-44 mstr-1 nep-26 nhl-3 nhr-91
nhx-5 nish-1 nlp-76 nmy-1 npp-7 npr-40 nrfl-1 nssp-70 nubp-1 panl-3 pat-9 pdhk-2 pdi-2 peb-1 pfs-2 pkc-3 ppk-1 ppk-3 R02E4.2 R07A4.2 R102.2 R10E11.6 R12B2.2 rab-1 rab-6.2
rfgp-2 rfk-1 rga-9 ric-4 rpia-1 rpl-35A rps-20 rskn-2 sax-7 sec-16A.1 sec-16A.2 sec-24.2 sel-2 sel-5 sem-4 shw-3 sipa-1 slc-25A37 smap-1 smk-1 sqt-3 SR-famC ssb-1 sup-37 swan-1
T01H3.3 T07F12.2 T14G11.1 tald-1 tin-10 tli-1 tmem-39 tmyb-1 transketolase trpp-12 ttll-5 unc-105 unc-108 unc-18 unc-69 unc-7 unc-73 vha-13 vha-2 vti-1 W08F4.3 wwp-1 Y119C1A.1 Y15E3A.4 Y55D5A.1
Y62E10A.13 Y73B3A.2 ZC449.5 ztf-11 ztf-17

microRNA family (representative): cel-miR-67
